# MESP1 (mesoderm posterior bHLH transcription factor 1)

Organism: Homo sapiens
Source: ChEA3 tissue library, brain
Content: genes co-expressed with the factor in samples of this tissue

Co-expressed genes (300):
RP11-339A11.1, ALDH1A1, CALY, SYNGR3, CHRNA4, SLC6A3, RHBDD2, FBXO2, TH, SLC18A2, CEND1, RTL8C, CDIP1, ATP6V0E2, VAMP2, MAP1LC3A, QDPR, KLHL1, ARHGDIG, SNCG, RHO, FAM43B, SMIM10L2A, UCHL1, SMIM10L2B,
NTSR1, GUCY2D, TMEM255A, SELENOW, GP1BB, RNF187, MFSD6, TMEM130, ATP6V0C, HAGHL, FBXL15, TGFBR3L, CELF4, CTD-2515C13.1, SV2C, PCSK1N, CTD-2269E23.2, TMEM151A, RP11-566K19.5, TMEM59L, THY1, RAB3A, MBOAT7, EN1, LDHD,
TAFA3, CCDC85B, PIN1, RESP18, DNER, CLTB, LYSMD2, CDK5R2, PNMA8B, GSG1L, YPEL3, RNF208, CHST1, C5orf63, TUBA4A, PEBP1, PDE4A, NDUFB4P1, DUSP26, WBP2, DPP7, MTND4P12, SNCB, DYNC1I1, SPRYD3,
SSTR1, RET, RP11-550C4.4, CTSF, RP11-404K5.2, NPDC1, CAMK2N2, RHBDL1, SELENOM, NHERF2, SNX10, CTSD, GUK1, OGDHL, PDXP, MARCHF2, ATP6V0D1, MIR1199, MAP1LC3B, TOLLIP, KLC1, MTCH1, PABPC1L2B, ABHD8, EGFL7,
PIANP, LL0XNC01-16G2.1, GPX3, PINK1, MAPRE3, PITHD1, NACAD, PITX3, PNPLA6, REEP2, TNFSF12, DRD2, PRRT1, B4GAT1, LY6H, CLEC2L, GRINA, BSCL2, CCNI2, EPDR1, HSPB8, NPM2, ATP5F1D, RCAN2, KCNJ6,
CARMIL2, FBXO44, DBNDD2, PRKAR1B, ACHE, MT-ND4L, PDZD8, NDRG4, UBALD1, GAS2L1, TCEA2, ARF1, NBL1, OR7E28P, DYSF, SMIM29, MAP6D1, SHISA4, SYT3, RUNDC3A, ATP6V0A1, MT3, DPP6, APBB1, FAM174B,
SLC22A17, RAMP1, FAIM2, TMEM179, FXYD7, HPCAL1, APOD, BASP1, DYNLL2, CCK, SNCA, CSDC2, GPX4, MAPK8IP2, PTPRN, STXBP1, RELL2, TTC9B, NTSR2, MT-ND3, DYNLRB1, PAQR6, ATP6V0B, ATP6AP1, RP11-486A14.1,
RAB4B, HHATL, TAFA5, APLP1, CD82, CDIPT, ATP13A2, CCL5, ARL8A, CPEB1, TBCB, DMTN, MAPK3, BOK, TOM1L2, TSC22D4, SPATA20, CAMK2B, ACYP2, CAPNS1, TPRG1L, SCAMP5, RETREG1, PADI1, SMIM45,
SLC7A4, ADAP1, EPB41L1, YWHAB, HR, STUB1, RASD1, UBQLN2, EFHD1, GNG3, ABHD12, PANX2, ABTB3, NAPA, HCRT, PTGES2, SEZ6L2, TMCC2, AGTR1, IGSF8, MON1A, NAP1L5, ABHD17AP6, CLIC5, NECAB3,
PPM1J, RP11-29O6.2, DNAJC5, ANKRD34C, ECE2, AMFR, ENTPD6, SULT4A1, RETREG2, NPTN, SV2A, ANKRD34A, GNAO1, LDOC1, PPP1R14A, SERP2, NCDN, SNORC, ANKRD29, MICOS13, MTATP6P1, PRSS3, ACOT7, SYN1, HDAC11,
CPLX1, OPRL1, RAB11B, ALDH2, RAB12, YIPF4, ZER1, CLIP3, TUBB4A, SYBU, MLF2, LHPP, PLEKHB1, MT-ND1, CCDC85A, PELI3, FLOT1, PNMA3, CMAS, MAP7D2, PFKP, FAM219A, GPAA1, BIN1, ALDOC,
COMTD1, IFITM10, KLHDC3, PDE6H, MT1M, AGT, POLR3H, PTGDS, STMN3, LGI3, RSPO4, GOLGA7B, NEURL1, MT-ND6, LGI4, LYNX1, BEX5, CTXN3, PRKCG, PID1, MTRNR2L4, CTXN1, SH3GLB2, MMP17, TPPP3
